PIAS2 (protein inhibitor of activated STAT 2)
Homo sapiens, TFLink, small-scale evidence

Targets (4):
- AR (androgen receptor): inferred by curator [TRRUST]; PMID 29087512, 11117529
- LRRN3 (leucine rich repeat neuronal 3): inferred by curator [TRRUST]; PMID 29087512, 21908575
- MUC1 (mucin 1, cell surface associated): inferred by curator [TRRUST]; PMID 17717071, 29087512
- MYCN (MYCN proto-oncogene, bHLH transcription factor): inferred by curator [TRRUST]; PMID 21123453, 29087512
